Transcription factor: WT1 (WT1 transcription factor)
Species: Homo sapiens
Database: ChEA3 tissue library, liver
Content: genes co-expressed with the factor in samples of this tissue

Co-expressed genes (300):
HS3ST2, ADAMTS9, PTGIS, WNT4, HEG1, RSPO1, LRRC75A, TAFA3, IGSF10, CADM3, ACTG1, GPR143, SULF2, GLI3, NDN, PAPLN, SRPX, SLC35B4, ZFPM2, ST3GAL5, DOCK11, PLAAT5, C7, GPNMB, BNC1,
TATDN2P3, DOK5, PDPN, WARS1, DCLK1, RPL21P133, PDE1A, VGLL4, IFI16, CTD-2015H6.2, ITGA8, MKNK2, CTSB, CPXM1, AMHR2, CDCA7L, PRKD1, VPS35L, TNFRSF1A, PLK2, TBC1D1, SNRPCP17, RPL36AP40, NAP1L4, LGI2,
VSIG4, RP11-428I12.1, VAMP3, CCNI, CAND2, MRPS15, MS4A4A, CARS2, ALOX15, OR11I1P, TMEM187, GXYLT2, COX5BP6, CCT2, RP11-43P8.2, EDNRA, RAB7B, BOC, KCTD8, DES, PKHD1L1, HSPB7, RUNX1T1, KCNIP1, RGL1,
RBM45, SMTNL2, RNPS1, ROR1, BNC2, PDGFRA, NACA, GALNT9, MAT2A, SARS1, LCMT1, SGCG, ANK3, RP13-619I2.2, USP9YP26, TNFRSF9, RPL26, SNRPD2P1, MRPL53P1, PDGFD, SPATA8, TBC1D3H, OSR1, REC8, AP2M1,
DNTTIP1, LMO4, MAPK6P2, ENSAP1, NPC2, TAF11, LRRC47, BRINP2, CFL1P3, FBLN2, UAP1L1, RP11-170N16.1, MRAS, TMIGD3, RP11-77P16.3, SAP30BP, HTRA1, MAP1B, LRRTM1, DHFRP2, TNFRSF8, SNX17, MAGEL2, LRFN5, ALDH1A3,
ILDR2, NTNG1, RP11-281H11.2, RP11-370P15.1, CDY22P, ATG7, AC079987.2, CNN2, TNPO3, RP4-775C13.3, RP11-1053O12.1, RP11-305O4.2, SGCD, CNOT6, CMTM3, NDRG4, EIF3L, CDC16, MN1, VAPA, RP11-491H9.3, PLPP4, PCDH17, ADAMTS3, TSPY25P,
EIF1, RRAGC, DIP2C, CD200, AC011155.1, ADAMTS15, RP11-1212A22.4, DENND4C, ATP6V1H, PTCD3, CRYGN, NARS1, GNS, ARHGEF10, FZD1, POGLUT1, RP11-529A4.16, RP11-44N17.2, CRTAP, RP11-2J18.1, EVC2, NSG1, KLHL4, H3P6, RSPO3,
EFEMP1, FNTA, CRK, AL355480.1, NPY2R, OSBPL9P4, VIM, NDUFB1P2, WDR19, RP11-351I21.6, RPS6KA2, SEL1L3, EFNB3, TMEM132C, RAE1, CDH11, ADAM33, RNF41, MTND2P25, RP11-115L11.1, CHAC1, THG1L, NEUROG3, RP11-34H11.6, ICAM1,
SPRY1, RP11-793H4.1, VDAC1, ACKR1, ARHGEF2, RP11-379F4.1, KCND2, SLC12A8, HEXA, YY1, SNAP29, MAPKAPK2, FOXO3, ASAH1, DCTD, LYPLA1P1, EGFL6, UBE2I, ADAMTS1, RTP2, ADCYAP1, EXOSC7, SLIT3, PPP4R1, ZMIZ1,
DPYSL3, PSAP, OLFML2B, DAB2, TOR1A, CLDN11, CFAP184, NDUFC2, CH17-262O2.1, XXBAC-BPGBPG24O18.1, MTCO2P23, GTF2H1, PTPN1, PUM3, INMT, AIDA, RP4-612C19.2, ITGB5, RFXANK, OR4Q2, SOD2P1, TSHZ3, ATP5F1A, RPL4, IP6K2,
WASF2, ECD, IFNGR2, GPR137B, MAPKAP1, SLC45A1, MAP3K12, RAC1, KARS1, PCGF1, RPS7P12, DDIT4L, PRDM6, HS2ST1, MRPS27, OAZ1, RPS4Y1, TRPM3, ITLN1, ST6GALNAC5, PSEN2, RP11-85L21.5, VIM2P, RPLP0P2, EIF3F,
NELFE, RFLNA, HLX, ASCC2, SLC25A6P6, ADAMTS5, DISP1, CDK9, THAP11, USP17L17, GARS1, ARHGAP28, RP11-809H16.3, IL6ST, CALB2, DYM, MYL12A, VLDLR, SIGLEC8, LMAN2L, SALL4P1, SERPINB4, DEAF1, TTLL1, EIF3C
